Organism: Homo sapiens
Source: Gene Ontology annotations
Aspect: molecular function
Evidence codes: EXP inferred from experiment; IEA electronic annotation; TAS traceable author statement

Genes annotated directly (1):
- SLC17A5 (solute carrier family 17 member 5): enables, EXP PMID:15510212; EXP PMID:21781115; EXP PMID:22778404; EXP PMID:23889254; 2 more

GO term: sialic acid:proton symporter activity
Enables the transfer of a solute or solutes from one side of a membrane to the other according to the reaction: sialate(out) + H+(out) = sialate(in) + H+(in).
Identifier: GO:0015538
Synonyms: sialic acid:hydrogen symporter activity
Parent terms: is a sialic acid transmembrane transporter activity; is a solute:proton symporter activity
